Organism: Saccharomyces cerevisiae S288C
Source: Gene Ontology annotations
Aspect: molecular function
Evidence codes: IBA biological aspect of ancestor; IDA direct assay

Genes annotated directly (1):
- CDC8: enables, IDA PMID:6094555; IBA

GO term: dUMP kinase activity
Catalysis of the reaction: ATP + dUMP = ADP + dUDP.
Identifier: GO:0120136
Synonyms: ATP:dUMP phosphotransferase activity; deoxyuridine monophosphate kinase activity; dUMP-kinase activity
Parent terms: is a deoxynucleoside phosphate kinase activity, ATP as phosphate donor
